Notch binding
Macaca mulatta, Gene Ontology annotations

Binding to a Notch (N) protein, a surface receptor.

Identifier: GO:0005112
Synonyms: N binding; Notch receptor binding
Parent terms: is a signaling receptor binding
Aspect: molecular function
Evidence codes: IBA biological aspect of ancestor; IEA electronic annotation

Genes annotated directly (2):
- JAG1 (jagged canonical Notch ligand 1): enables, IEA; IBA
- GALNT11 (polypeptide N-acetylgalactosaminyltransferase 11): enables, IEA; IBA

Genes annotated directly: enables, IEA (12):
AAK1, ADAM17, CCN3, CHAC1, CUL3, DTX1, HIF1AN, JAG2, KCTD10, NCOR2, NOTCH1, SNW1

Genes annotated directly: enables, IBA; IEA (5):
DLL1, DLL4, DNER, MEGF10, TCIM

Genes annotated directly: enables, IBA (5):
DLL3, SNED1, NOTCH4, NOTCH3, ATRNL1
